Organism: Homo sapiens
Source: Gene Ontology annotations
Aspect: molecular function
Evidence codes: IEA electronic annotation; ISS sequence or structural similarity

Genes annotated directly (2):
- H6PD: enables, ISS; IEA
- DHDH (dihydrodiol dehydrogenase): enables, IEA

GO term: glucose 1-dehydrogenase (NADP+) activity
Catalysis of the reaction: D-glucose + NADP+ = D-glucono-1,5-lactone + NADPH.
Identifier: GO:0047935
Parent terms: is a glucose 1-dehydrogenase [NAD(P)+] activity
